microRNA set: positive regulation of blood vessel endothelial cell migration
Species: Homo sapiens
Database: miEAA, miRPathDB GO Biological process mature

microRNAs (45):
- hsa-miR-101-3p
- hsa-miR-124-3p
- hsa-miR-125a-5p
- hsa-miR-126-3p
- hsa-miR-128-3p
- hsa-miR-132-3p
- hsa-miR-133b
- hsa-miR-138-5p
- hsa-miR-140-5p
- hsa-miR-144-3p
- hsa-miR-145-5p
- hsa-miR-149-5p
- hsa-miR-155-5p
- hsa-miR-16-5p
- hsa-miR-181a-5p
- hsa-miR-181b-5p
- hsa-miR-184
- hsa-miR-185-5p
- hsa-miR-195-5p
- hsa-miR-199a-3p
- hsa-miR-199a-5p
- hsa-miR-200b-3p
- hsa-miR-200c-3p
- hsa-miR-206
- hsa-miR-21-5p
- hsa-miR-218-5p
- hsa-miR-22-3p
- hsa-miR-23b-3p
- hsa-miR-26a-5p
- hsa-miR-27b-3p
- hsa-miR-296-5p
- hsa-miR-29b-3p
- hsa-miR-422a
- hsa-miR-424-5p
- hsa-miR-429
- hsa-miR-4418
- hsa-miR-503-5p
- hsa-miR-509-3-5p
- hsa-miR-509-5p
- hsa-miR-518a-5p
- hsa-miR-543
- hsa-miR-574-3p
- hsa-miR-625-3p
- hsa-miR-744-5p
- hsa-miR-9-5p
